Organism: Mus musculus
Source: Enrichr library ChEA 2022
Set type: target genes near binding peaks of a transcription factor in ChIP experiments
Resource: https://maayanlab.cloud/chea3/

Genes (463):
Mybl1, Myo1c, Nmi, Itgb1, Ucp2, Clec1a, Acad9, Pnrc2, Fbxo36, Slc15a3, Aebp2, Erh, Cct6b, Mettl4, Slc30a5, Pcdhgb4, Acad8, Cabyr, Tnfsf13b, Kcnmb4, Gbp2, Slc39a10, Pdlim2, Hus1, Mrpl55, Tubb3,
Socs1, Ganc, Il12rb1, Rps20, Ccrl2, Casp1, Tmt1a, Btc, B3gnt2, Mrpl32, Dnajc16, Atad1, Fars2, Xrn1, Rabgap1l, Zfp91, Cenpa, Bid, Herc3, Usp18, Uchl5, Xrcc5, Arsk, Epha2, Pml,
Ercc6l, Psd4, Zbtb32, Acox3, Mllt10, Mcrs1, Tmem50a, Suv39h2, Rps3, Srpk2, Ebag9, Slc25a1, Ncln, Tagap, Tbk1, Adamts6, Pdcd11, Ly86, Ankrd24, Plscr3, Zswim1, Mast3, Asxl1, Sirt6, Tmem87a,
Cited2, Psmb8, Vps54, Tpt1, Ets1, Rpl36a, Rfx5, Dennd4b, Irf4, Trim34a, Atp10d, Ctss, Ms4a1, Sf3a3, Kcnq5, Ivns1abp, Tcof1, Ctrl, Fundc2, Eef1b2, Armc2, Zfyve26, Rnf141, Syn3, Exoc2,
Dapp1, Stat2, Pou2f1, Slc37a2, Nudt9, Ppm1k, P2ry10, Gem, Atad2, Zbp1, Itgb3bp, Ppp1r11, Zfx, Smg7, Zpbp2, Als2, Fbxo43, Etv1, Rapgef6, Zdhhc17, F2rl1, Sla, Mad2l2, Apoa2, Tmbim4,
Mrpl3, Rhebl1, Gripap1, Snx30, Pecam1, Arl10, Tob2, Ptch1, Top3a, Kmo, Syt1, Sf1, Psma2, Akap13, Arhgap30, Prkrip1, Ehd1, Rfx4, Ppt1, Tnfrsf1b, Csnk1a1, Baz2b, Kynu, Arid4b, Eif4a2,
Epsti1, Cox15, Tspan14, Tnfsf10, Rnpepl1, Gpr18, Slco5a1, Cap1, Ppp1r15b, Ell3, Klhl14, Lsp1, Nbr1, Dusp2, Irgm1, Arid5a, Ywhag, Dnajb6, Gnl3l, Rabggta, Srp54a, Irf2, Ggps1, Tsen54, Nudt13,
Cldn10, Dnaja2, Astl, Zwilch, Mat2b, Osbpl9, Ndufs7, M6pr, Dgka, Skil, Mst1, Madd, Slc9a8, Usp6nl, Psmb10, Gnb2, Smcr8, Mef2c, Slc2a6, Bard1, Hsp90ab1, Zcchc7, Aurkb, Amigo2, Zc3hav1,
S100a13, Mrpl30, Arl6ip1, Dkk3, Pcgf5, Trim17, Parp14, Ticam2, Tbrg1, Gbp5, Blnk, Hk3, Tmem116, Ufc1, Stat1, Ptprc, Erp29, Ncstn, Rab11b, Spred2, Raf1, Fgfr1op2, Tspyl4, Arid1a, Ide,
Capn5, Elmo1, Actb, Casp8ap2, Traf1, Cd74, Rufy3, Tmed7, Rpl4, Sec24a, Pex12, Atp6v0a1, Copa, Ankfy1, Tap1, Vars2, Mog, Pcdhgc4, Psap, Kremen2, Fgd2, Clec12a, Zc3h10, Nde1, Tcea1,
Ube2i, Trip12, Slc17a5, Crem, B2m, Meig1, Necap1, Aspa, Gabarap, Ppm1m, Phf23, Dtx3l, Rnase4, Cd274, Nosip, Nmnat1, Emp3, Rnf31, Brca1, Gtf3c5, Bcor, Trim56, Jtb, Hmgb1, Lrch1,
Mtbp, Trim26, Bcar3, Nap1l3, Gadd45g, Birc2, Nadk, Irf7, Sin3a, Ifit1, Wdr12, Ptk2, Armc8, Edem1, Aldh3b1, Parp9, Dnmt3a, Clasp1, Rtp4, Psme2, Chordc1, Sectm1b, Rps14, Vps26a, Cxcl10,
Rab8b, Ccl5, Gnaz, Lgals8, Gemin7, Dynll2, Atxn7l1, Cd40, Rab2b, Mrpl13, Ppfibp2, Laptm4a, Trim21, F8, Cflar, Ctps2, Syvn1, Phf11, Carf, Mov10, Arhgap25, Nvl, Armc5, Vps25, Ptprj,
Ddx21, Uvrag, Ypel5, Apcs, Tapbpl, Snx1, Ifih1, Cbln3, Armcx3, Lpxn, Wdr45, Cd52, Ptpn18, Rnf123, Cpsf2, Mx2, Casp9, Tap2, Ubl7, Mlkl, Fdft1, Btk, Ccng2, Vgll4, Hint1,
Tomm40l, Notch1, Trim25, Wfdc5, Nedd4, Caskin2, Yif1a, Prrg2, Pold4, Pik3r3, Hes7, Cutc, Pcyt1b, Tlr9, Cdkn2c, Ttk, Elf4, Dclre1c, Hoxc10, Ctso, Stoml1, Nif3l1, Mnt, Prrx1, Usf1,
Hexim2, Rexo4, Irf5, Gbp2b, Tmem67, Tff1, Adar, Ltbp1, Oxsm, Entpd5, Ube2v1, Rhobtb1, Slc39a9, Tlr6, Isg20, Trim41, Armcx6, Elf1, Parp8, Dtwd1, Zmynd11, Cysltr2, Rbbp9, Bcl9l, Sar1b,
S100a10, Mgat5, Gbp4, Fbxo39, Rorb, Ifi35, Dpagt1, Fbxo8, Acsl5, Atox1, Pnpt1, P2ry12, Prdx6, Sec23b, Poln, Psmb9, Marcks, Pcdhgc5, Katna1, Grina, Rab3ip, Tnfrsf13b, Tlr4, Ass1, Tssc4,
Rab21, Cd37, Hsdl2, Aif1, Tor1aip1, Fbxo17, Usp44, Cd53, Aptx, Prepl, Hk1, Nfkb1, Ndufs1, Khdrbs1, Mtrf1, Osbpl3, Dnajc10, Mad1l1, Ankmy1, Napa, Cd69, Bst2, Pex13, Alg9, Bcap31,
Man2b2, Cd164, Ap1s3, Thyn1, Aaas, Arnt, Cstf2t, Ap2b1, Rps26, Lsg1, Ncf4, Ppil3

Gene set: IRF8 22096565 ChIP-ChIP GC-B Mouse
Study: PMID:22096565
